GO term: regulation of Rho protein signal transduction
Species: Caenorhabditis elegans
Database: Gene Ontology annotations
Description: Any process that modulates the frequency, rate or extent of Rho protein signal transduction.
Identifier: GO:0035023
Parent terms: is a regulation of small GTPase mediated signal transduction
Regulates: regulates Rho protein signal transduction
Child terms with annotated genes: positive regulation of Rho protein signal transduction (2)
Aspect: biological process
Evidence codes: IBA biological aspect of ancestor; IEA electronic annotation

Genes annotated directly (2):
- F09F7.5 (CRIB domain-containing protein): involved in, IEA
- rga-2 (Rho GTPase-activating protein 20): involved in, IEA

Genes annotated directly: involved in, IBA (5):
- dock-11 (DOCKER domain-containing protein;PH domain-containing protein)
- eps-8 (SAM domain-containing protein;SH3 domain-containing protein)
- F46H5.4 (C2 DOCK-type domain-containing protein)
- gei-1 (START domain-containing protein)
- rhgf-3 (DH domain-containing protein)

Further genes annotated to more specific terms (2):
- F36F2.1 (Actin-binding Rho-activating protein)
- tag-243 (Costars domain-containing protein)
